Polycystic lipomembranous osteodysplasia with sclerosing leukoencephalopathy
Homo sapiens, Enrichr library Rare Diseases AutoRIF ARCHS4 Predictions

Set type: genes associated with a disease
Resource: https://amp.pharm.mssm.edu/geneshot/

Genes (200):
HEXB, RNASE1, IGSF6, ZC3H12A, NFKBIE, ADAP2, PLEKHO2, PLBD1, IL10RA, ELF4, PRKCD, FCGR3A, MYO9B, TLR8, ITGAX, GAA, AMPD3, NLRC4, SLC7A7, NADK, OGFR, CHST15, TREM2, NFKB2, PPM1M,
CTSB, AOAH, CCR1, ACP5, ARAP1, LGALS9, SLAMF8, TNFSF13, PIK3AP1, VASP, CD300LB, NINJ1, NOD2, CHST11, SIGLEC1, RIN3, CEBPB, NFAM1, CCR5, GRN, FERMT3, LILRB1, PLEKHM2, PFKFB3, CD68,
NCKAP1L, CCRL2, ALOX5, CTSD, SIRPA, C5AR1, RAPGEF1, GM2A, MOB3C, SQOR, NCF4, TNIP1, GPR84, TPP1, AP5B1, RPS6KA1, LILRB3, TYMP, CAPG, STK40, ITGAM, AIF1, TYROBP, CLEC5A, TGFB1,
MPEG1, PTPRE, LILRB5, CXCL16, VAV1, CMKLR1, MMP19, SLC15A3, LILRB4, HCLS1, SPHK1, CSF1R, GMIP, PIK3R5, ZNF710, EHD1, ADA2, EFHD2, SLC2A6, FGR, STAB1, METRNL, RHOG, HK3, LGMN,
SLC11A1, PILRA, TRPM2, FOLR2, MS4A4A, LAPTM5, UNC93B1, MMP9, SLC43A2, AQP9, TNFRSF14, IFI30, LYN, SPI1, IRF5, TNFAIP2, CTSZ, STX11, CYBB, RELT, IL17RA, APOBR, ICAM1, SECTM1, CD163,
CD4, ARRB2, NPC2, CTSH, OSCAR, ACSL1, ADGRE2, GNAI2, RAB7B, C1QA, CTSS, OGFRL1, RNF19B, TOM1, FCER1G, CLEC7A, LAMP1, NCF2, IFNGR2, TNFRSF1B, ADAM8, ABCD1, PLAUR, PLCB2, CD84,
FCGR1A, CTSL, CYTH4, FTL, RASSF4, TBXAS1, THEMIS2, LY96, CLEC4E, C1QC, FPR3, MYO1F, TCIRG1, PTAFR, EMILIN2, CD14, LILRA6, VSIG4, SLC49A3, CD86, EHBP1L1, RELB, TLR4, LILRB2, TMEM127,
MAN2B1, MAPKAPK2, FMNL1, FCGRT, MGAT1, CYBA, LITAF, PLA2G7, SIGLEC9, PSAP, BCL3, MSC, PPP1R18, C3AR1, MS4A7, SBNO2, PLEKHO1, FUCA1, LHFPL2, LRRC25, CREG1, STXBP2, HCK, TLR2, NPL
